Organism: Homo sapiens
Source: Enrichr library Rummagene signatures
Set type: gene sets mined from supplementary tables of open-access papers
Resource: https://rummagene.com/

Labelled down (19):
TNXB, THBS4, WIF1, ZIC1, HOXA11, CUL7, COL14A1, PCP4, TNXA, ACE, HOXA9, IL13RA2, SLC6A15, GPC6, ST8SIA1, ABCA6, HOXA10, HOXC6, KCNB1

Gene set: PMC3847915-ec-02-225.nxml--Down-regulated Probesets
Study: PMC3847915
